# Ahr (aryl-hydrocarbon receptor)

Organism: Mus musculus
Source: TransmiR v3, ChIP-seq

Level 1: binding at a predicted promoter (71):
mmu-mir-101a mmu-mir-101c mmu-mir-103-1 mmu-mir-12185 mmu-mir-12192 mmu-mir-12193 mmu-mir-12201 mmu-mir-130b mmu-mir-141 mmu-mir-1903 mmu-mir-1942 mmu-mir-1945 mmu-mir-1946b mmu-mir-1947 mmu-mir-1955 mmu-mir-200c mmu-mir-21c mmu-mir-22 mmu-mir-2861 mmu-mir-301b mmu-mir-3057 mmu-mir-3075 mmu-mir-3083b mmu-mir-330 mmu-mir-342
mmu-mir-350 mmu-mir-3572 mmu-mir-3960 mmu-mir-5104b mmu-mir-5113 mmu-mir-5131 mmu-mir-5132 mmu-mir-5616 mmu-mir-5620 mmu-mir-5623 mmu-mir-6236 mmu-mir-6386 mmu-mir-6899 mmu-mir-6924 mmu-mir-6947 mmu-mir-6957 mmu-mir-6972 mmu-mir-6974 mmu-mir-6995 mmu-mir-7004 mmu-mir-7008 mmu-mir-702 mmu-mir-7022 mmu-mir-7023 mmu-mir-7031
mmu-mir-7055 mmu-mir-7060 mmu-mir-7061 mmu-mir-707 mmu-mir-7087 mmu-mir-718 mmu-mir-719 mmu-mir-7212 mmu-mir-7647 mmu-mir-7653 mmu-mir-7655 mmu-mir-7656 mmu-mir-7666 mmu-mir-7671 mmu-mir-7a-1 mmu-mir-7b mmu-mir-8095 mmu-mir-8096 mmu-mir-8116 mmu-mir-8120 mmu-mir-9769

Level 2: binding at a promoter supported by high-throughput data (64):
mmu-mir-5101 mmu-mir-6911 mmu-mir-7670 mmu-mir-6958 mmu-mir-7065 mmu-mir-6407 mmu-mir-6922 mmu-mir-5622 mmu-mir-6541 mmu-mir-7039 mmu-mir-326 mmu-mir-7033 mmu-mir-30d mmu-mir-6931 mmu-mir-7016 mmu-mir-7658 mmu-mir-7042 mmu-mir-6516 mmu-mir-6986 mmu-mir-7654 mmu-mir-331 mmu-mir-3473g mmu-mir-7056 mmu-mir-3069 mmu-mir-5618
mmu-mir-7058 mmu-mir-8098 mmu-mir-7054 mmu-mir-7015 mmu-mir-3084-1 mmu-mir-1934 mmu-mir-5621 mmu-mir-1902 mmu-mir-7038 mmu-mir-6908 mmu-mir-6951 mmu-mir-6917 mmu-mir-7219 mmu-mir-128-1 mmu-mir-7063 mmu-mir-6904 mmu-mir-1249 mmu-mir-3094 mmu-mir-6391 mmu-mir-7669 mmu-mir-5125 mmu-mir-7075 mmu-mir-28a mmu-mir-7069 mmu-mir-6973a
mmu-mir-3967 mmu-mir-378a mmu-mir-3077 mmu-mir-7675 mmu-mir-6946 mmu-mir-7068 mmu-mir-7021 mmu-mir-491 mmu-mir-6956 mmu-mir-6921 mmu-mir-694 mmu-mir-1927 mmu-mir-1898 mmu-mir-5128
